Set: hpgds
Species: Homo sapiens
Database: Harmonizome dataset GeneRIF Biological Term Annotations
Description: hematopoietic prostaglandin D synthase. Prostaglandin-D synthase is a sigma class glutathione-S-transferase family member. The enzyme catalyzes the conversion of PGH2 to PGD2 and plays a role in the production of prostanoids in the immune system and mast cells. The presence of this enzyme can be used to identify the differentiation stage of human megakaryocytes. [provided by RefSeq, Jul 2008] (NCBI Entrez Gene Database, 27306)
Set type: biological term
Association: gene-biological term associations from literature-supported statements describing functions of genes
Measurement: association by literature curation

Genes (6):
PTGDS, PPARG, PTGS1, PTGDR2, PTGDR, HPGDS
